# Urethelial cell, Bladder

Organism: Homo sapiens
Source: CellMarker 2.0
Tissue: Bladder
Condition: normal

Marker genes (1):
- ACE2 (angiotensin converting enzyme 2): experiment (PMID 32968798)

Papers: Unveiling COVID-19-associated organ-specific cell types and cell-specific pathway cascade. Briefings in bioinformatics 2020 (PMID 32968798)
